butyrate-CoA ligase activity (GO:0047760)
Mus musculus, miEAA, GO Annotations indirect mature

microRNAs (20):
- mmu-miR-466i-5p
- mmu-miR-126a-5p
- mmu-miR-329-3p
- mmu-miR-362-3p
- mmu-miR-695
- mmu-miR-466d-5p
- mmu-miR-185-5p
- mmu-miR-124-3p
- mmu-miR-7a-5p
- mmu-miR-3473a
- mmu-miR-466l-5p
- mmu-miR-542-3p
- mmu-miR-5123
- mmu-miR-7b-5p
- mmu-miR-1964-5p
- mmu-miR-466k
- mmu-miR-1912-3p
- mmu-miR-3100-3p
- mmu-miR-1843a-5p
- mmu-miR-882
